GO term: intermembrane lipid transporter complex
Species: Mus musculus
Database: Gene Ontology annotations
Description: A protein complex that mediates the transport of lipids between membranes, in which a lipid molecule or molecules is transferred through an aqueous phase from the outer leaflet of a donor membrane to the outer leaflet of an acceptor membrane.
Identifier: GO:7770015
Parent terms: is a transporter complex
Aspect: cellular component
Evidence codes: IEA electronic annotation; ISO sequence orthology

Genes annotated directly: part of, IEA; ISO (5):
Osbpl10, Osbpl11, Osbpl5, Osbpl8, Osbpl9
